GO term: negative regulation of cell-substrate adhesion
Species: Macaca mulatta
Database: Gene Ontology annotations
Description: Any process that decreases the frequency, rate or extent of cell-substrate adhesion. Cell-substrate adhesion is the attachment of a cell to the underlying substrate via adhesion molecules.
Identifier: GO:0010812
Parent terms: is a negative regulation of cell adhesion; is a regulation of cell-substrate adhesion
Regulates: negatively regulates cell-substrate adhesion
Child terms with annotated genes: negative regulation of cell-matrix adhesion (27); negative regulation of substrate adhesion-dependent cell spreading (11)
Aspect: biological process
Evidence codes: IEA electronic annotation; ISS sequence or structural similarity

Genes annotated directly (1):
- SPOCK1 (SPARC (osteonectin), cwcv and kazal like domains proteoglycan 1): involved in, IEA; ISS

Genes annotated directly: involved in, IEA (7):
DMTN, FZD4, FZD7, GCNT2, NOTCH1, RHOA, WNT1

Further genes annotated to more specific terms (33):
- ITGB1BP1 (integrin subunit beta 1 binding protein 1)
- AJAP1 (adherens junctions associated protein 1)
- GDPD2 (glycerophosphodiester phosphodiesterase domain containing 2)
- MYOC (myocilin)
- HOXA7 (homeobox A7)
- SERPINE1 (serpin family E member 1)
- FBLN1 (fibulin 1)
- SPRY4 (sprouty RTK signaling antagonist 4)
- RAB40C (RAB40C, member RAS oncogene family)
- THBS1 (thrombospondin 1)
- RASA1 (RAS p21 protein activator 1)
- MELTF (melanotransferrin)
- PHLDB2 (pleckstrin homology like domain family B member 2)
- CORO1C (coronin 1C)
- PLET1 (placenta expressed transcript 1)
- RCC2 (regulator of chromosome condensation 2)
- RNF7 (ring finger protein 7)
- OMA1 (OMA1 zinc metallopeptidase)
- CAPN2 (calpain 2)
- ACER2 (alkaline ceramidase 2)
- APOD (apolipoprotein D)
- MMP12 (matrix metallopeptidase 12)
- KANK1 (KN motif and ankyrin repeat domains 1)
- ACTN4 (actinin alpha 4)
- ACVRL1 (activin A receptor like type 1)
- SEMA3E (semaphorin 3E)
- NEXMIF (neurite extension and migration factor)
- DLC1 (DLC1 Rho GTPase activating protein)
- ARHGAP6 (Rho GTPase activating protein 6)
- JAG1 (jagged canonical Notch ligand 1)
- AP1AR (adaptor related protein complex 1 associated regulatory protein)
- DUSP22 (dual specificity phosphatase 22)
- ADAM15 (ADAM metallopeptidase domain 15)
